Factor: HNRNPLL (heterogeneous nuclear ribonucleoprotein L like) (part 3 of 7)
Species: Homo sapiens
Database: GTRD 20.06
Method: at least one ChIP-seq meta-cluster of the factor in the promoter, -1000 to +100 bp from the transcription start site

Bound genes, continued:
LRATD1, HGSNAT, C9orf78, MANBA, AC010761.2, POM121L2, MB, RPRD1B, AC009133.4, DSP, INCA1, TIPIN, LOC100507053, NOPCHAP1, GCC2, DUSP23, SPTSSA, ARNT2, NECTIN2, RAB22A, GRM4, TEDC1, LINC01258, FLVCR2, CNOT7,
DEDD, IPO11, CIAO2A, ENSG00000212127, DYNLT4, ENSG00000267681, GPR157, NEDD9, IDE, TAPBP, ENSG00000254554, DLEC1, AL359915.1, FAHD2A, AC242426.3, TFPI2, MIR17HG, SDAD1, MUS81, XKRX, MICU2, ZNF573, GKAP1, AC010335.1, TOMM5,
DPY30, ARRDC1-AS1, SLC16A1, SYCE1L, TESMIN, SNAP25-AS1, MYOC, TXNDC5, AC136475.4, FAM221B, GPC2, ENSG00000226856, YTHDF3, LOC400622, AC127496.5, AL354813.1, UBXN11, COASY, NUP188, UNC5A, FAM199X, PIGBOS1, RABL6, AC018521.3, NUP62,
AL138767.1, PGAP1, STX5-DT, CNEP1R1, MAML1, GTPBP8, COL11A1, C5orf47, NALF1, SERPINH1, CHP1, VPS35, GRWD1, ISM1, ZDHHC1, SH3TC2, MYO6, ENSG00000120709, CLSPN, ENSG00000275645, DUS2, ARL2, TAF1, IGKV6D-41, TSPAN12,
RNF167, DUX4L47, BTN2A3P, SIRAL1, ENSG00000255139, RRS1-DT, DNAAF19, XKR4-AS1, FAM168B, AHDC1, CAV2-DT, UQCRQ, ENSG00000260870, ITM2C, AP3S1, ZEB2, MFSD1, AC022007.1, PSMA2, PHYHIPL, CDS1, FBXO5, AL158211.3, ZNF516-AS1, ENSG00000261239,
CYP4F3, TRIM3, ENPP3, GPN2, LOC101928525, ANKRD34A, ENSG00000213160, TMEM187, ENSG00000159239, ATP5PD, AKAP1, AC087222.1, ZNF689, OTX1, AL445645.1, TOMM20L, ERBB4, TWF2, ENSG00000277103, NCF4, AL109945.1, PPAT, TOX-DT, CBFB, MISFA,
PPRC1, GOLGA8A, TST, ENSG00000279221, GSTM3, ENSG00000261226, NNMT, HEXD, TRPT1, CHMP4A, EOMES, TEX30, MRPL48, ANAPC1, SLFN13, ENSG00000229068, METTL2B, WWP1, ENSG00000279067, PSMD7-DT, AL023803.3, PCOLCE, ENSG00000234062, LSR, XRCC1,
ENSG00000266441, MTUS1, ENSG00000179082, RAB36, ENSG00000269859, ABCC1, LRP4, ENSG00000255730, COLGALT1, MIR3147HG, CCDC90B, C17orf67, IL12A-AS1, EMX1, NALCN, MMS22L, FZD2, SPIN1, SNHG28, FASTKD2, ARHGEF19, ENSG00000258446, CISTR, PDZD9, APLN,
ENSG00000258311, ADGRE3, AC023511.1, TTYH3, SVIL-AS1, TOB2, WNK4, DLEU2, DPH2, ENSG00000144785, MEIS2, NKAIN1, PPP1R1AP1, VGLL4, RPL6, AKR1C1, DPY19L2P3, SDK2, ENSG00000269303, CACNA2D2, MTUS2, SH3TC1, SNORA70, IMPA1, NLGN4X,
MTDH, FCHO1, GPRC5B, H2AC7, ENSG00000257921, DCAF4, ENSG00000245910, RETSAT, ENSG00000279427, THNSL1, FAM110C, SSBP3P5, LOC105373876, EYA2, DENND2C, HOOK1, CHCHD2P1, APMAP, LOC124907890, ENSG00000228903, COPS5, ENSG00000259066, SLC25A5-AS1, EEF1A1, RUNX3,
LOC124907880, PYCARD, ENSG00000255663, FAM13C, ZKSCAN3, PLEKHM3, XIAP, MAGT1, CLPP, NME2, FAM149B1, COX16, AGBL3, ETV4, SNORD42A, ZNF418, WDFY3-AS2, PLPP6, SIPA1, CARD9, GLMP, ZNF26, SF1, AC016405.2, PNPLA8,
HASPIN, EDRF1, KIZ, ENSG00000255432, FRYL, ENSG00000259060, CLEC18C, SLC9A3-OT1, TF, RPL5, ZBTB44, PVALEF, ZNF142, CYGB, ENSG00000251583, MOV10L1, EN1, PDE4A, B3GNT4, PCSK1, FAM184A, RIPOR2, FUOM, TIMM23, ENSG00000258615,
RSU1, VAPA, CAT, RAB27A, AC025048.1, ZNF223, GSS, RASSF3-AS1, GOLPH3L, GRPEL2, EFCAB7, AC026782.1, IDH3G, ENSG00000178636, ENSG00000273341, CCDC73, ECH1, AC138811.1, GPR155, FAM133A, ADA, TOX3, HMGCR, ZNF589, PPIG,
ENSG00000257355, ENSG00000248278, HCG25, DCAF12, NCOA1, STIMATE, LINC01022, SEC14L5, ENSG00000230185, MAPK9, ARHGEF7, ENSG00000262420, ABCG8, ENSG00000235510, NDUFA6-DT, ZBTB46, P2RY1, TNK2, RSRP1, SLC36A4, MIR6855, MICOS13, ARHGEF10L, ZNF773, ATP8B1-AS1,
ENSG00000215006, FDX2, ESYT1, ENSG00000206145, ACTMAP, SLC24A1, P3H1, NSMAF, ISL1-DT, AL353803.2, NDUFV2-AS1, TLE5, ENSG00000280040, ENSG00000226747, CGREF1, ENSG00000258186, MIR10B, MCMDC2, TOB1-AS1, ABCB1, UBR1, MEPCE, H2AC16, ENSG00000215165, TIGD2,
IRF2-DT, GSG1L, FBXL19-AS1, NDUFB4, ERG, ENSG00000264148, MMD, HHATL, AC100830.2, C2CD4A, CCNL1, PITX1-AS1, LRFN3, ENSG00000282840, USP33, ENSG00000204709, PSMB3, ENDOG, DCLRE1C, HNF4G, CDH8, G6PC3, SRP72, COQ9, ENSG00000227295,
AFTPH, AC105393.2, ACAT2, ENSG00000181741, CCT6B, CCT8, MRPL11, COL11A2P1, MRI1, ENSG00000259987, CCZ1B, FAAH, TNIP1, GPR132, NOP56, STK35, EML6, TPX2, ENSG00000267742, PTPN3, HOXB2, CRLF3, MCM2, ECHDC1, HMGB2,
MARVELD2, BRD3OS, FAM86C2P, MORN2, SMIM13, TEX14BP, APOLD1, TERF2, TBC1D10A, ENSG00000271784, LRRC36, AC005332.4, CHORDC1, LOC100996437, CAB39, ENSG00000249494, CYP39A1, ERN1, SS18L1, LPCAT4, WNT7B, COX11, NACA, ENSG00000269095, AC007663.3,
MIR623, H2BC26, DLG1, AL596094.1, TMEM184C, SKI, LINC01956, HDAC4, ENSG00000271538, ENSG00000279650, TEAD2, GPI, SPTBN4, KDM5B, SMARCAD1-DT, SNORD49A, BTG3-AS1, RNA5SP377, ENSG00000265690, ENSG00000259132, PKDCC, PTPN23-DT, C15orf61, DNAJC17, MYL5,
ENSG00000264070, AC010327.5, MBL1P, NDUFA3, LOC729732, RAP1GDS1, SPAG9, FOXL2NB, RLF, ADAMTS7, PDE6G, AC079305.1, ENSG00000280303, NFASC, AC011445.2, LZTFL1, BCAT2, SENP7, TULP1, CFAP298-TCP10L, ENSG00000274798, MSANTD3, PDAP1, EXOSC1, SUB1,
RRAGC, CLCN5, TMEM45A, MMACHC, ENSG00000246877, SNORD56B, SNHG7, GLIS2-AS1, DIS3L2, MARCHF10, LINC01101, LRFN4, PDXDC2P-NPIPB14P, NODAL, MAP3K6, KANSL3, ACO1, LINC00467, TMEM215, AC008840.1, ZKSCAN2, MTRFR, FECH, PRAME, TMEM258,
AC091212.1, CNBD2, NQO1, TRIM25, ENSG00000256861, RAB3IP-DT, WWC2-AS2, UBE2E1, TRNT1, NBEAL2, SAMSN1, URI1, ZNF559-ZNF177, RUMY4, LDLRAP1, PRAME-AS, NIPSNAP3B, COQ3, APIP, USP40, VPS8, AC080188.1, RMP24, RNF227, TMED7,
AC103925.1, ENSG00000273004, ACTB, DCXR-DT, CYP2U1, CEP170, EIF1AX, CCDC42, MDH1B, AOAH, ZBED3-AS1, NSD3, PTPRD-DT, ZNF711, AC084024.3, ENSG00000274693, LSM2, AL645941.1, ENSG00000176912, TTBK2, MCEE, SETD3, HPS1, THEM6, HTR5BP,
ARHGAP12, AC004771.4, PLAAT1, LDHC, AC145207.1, RAB3D, POLE3, AC138028.6, SSRP1, VSTM2A, ZNF700, SETDB2, ENSG00000270412, SNORD101, AGL, AP1M1, CREG1, TMEM198, MAPK6, ELAPOR1, PCTP, RFFL, BRIX1, DENND1C, ACADSB,
HDHD5-AS1, MARVELD1, DCDC2, ENSG00000267059, SPATA24, MATN1-AS1, ENSG00000280407, PMPCB, CEP89, LINC00485, HSPBAP1, SKOR1, ZNF362, SMURF1, ENOPH1, ECT2, RPS4X, GRAMD1A, ZNF747-DT, TRIM47, FOXN3-AS1, MGAT5, ENSG00000257319, ENSG00000255872, ZRANB3,
TEX22, LINC01623, RNF166, S100PBP, HOXA6, AC147067.1, SLC25A12, ENSG00000234928, TOP1, REX1BD, CLDN6, FKRP, TMEM101, ABL1, ZNF843, CFAP418, DDHD2, ATP1B3, BRCA1, NRG2, MRAP, ADGRB3, STXBP4, ENSG00000225938, FAM193A,
TNFRSF11A, ESYT3, KIAA0753, USP41P, WASL-DT, ENSG00000259053, CANT1, NDUFS7, USP6NL-AS1, ENSG00000279711, CERS4, SIRPA, ENSG00000269469, MFSD6, Z93930.2, ANKRD40, HTRA2, MRPS23, TJAP1, ABHD15, INTS10, VPS37C, NPL, KIAA1549, AL445490.1,
PNRC1-DT, ENSG00000249741, HINT1, AURKA, LDHAL6B, PELO-AS1, SLC30A10, FGF8, ENSG00000229694, PIGH, OXCT2P1, NIM1K, APAF1, TGFBRAP1, AC073314.1, MOSPD3, NR2C1, PIWIL4, PALM, FASTKD1, SRA1, KCNN3, SMPDL3B, ENSG00000248668, WDR35-DT,
WDR18, HMCN2, NEK5, TGFB2, TMEM45B, NADSYN1, ENSG00000272086, AL512604.3, CDR2L, ENSG00000229947, SLC5A3, TAF1A, ZNF268, TRAPPC10, PCDHB2, GSE1-AS1, SNORD34, IGFBP4, LINC01465, AC135048.3, NPTX2, AC074212.1, AGRN, PXK, SERP1,
AC007881.3, SF3B1, RNU6-92P, EFNA4, NABP2, TMEM185A, ENSG00000279036, CLSTN2, APOO, SLC7A7, INTS12, BLZF1, TMPOP2, THEM4, VEGFC, ZFYVE27, MIR200CHG, CCNJL, ENSG00000223653, DUSP1, CHGB, GRIN2C, CDCA8, CDKN2A, POP1,
NIN, IFRD1, VPS52, CACNB4, POM121, ZNFX1, TBL2, PRMT3, AC015712.4, SNX25P1, GTF3A, MEGF9, ICE2, ZNF572, FAM219A, ENSG00000228404, ATXN7L3B, ENSG00000163156, KTN1-AS1, EFNA1, ENSG00000224786, USHBP1, AC080013.5, DEPDC7, CFAP43,
RAB37, HM13, RALGDS, AL359397.1, LAMTOR4, DCLRE1A, AL645924.1, KRT10-AS1, DLK1, E4F1, SLC1A1, CKAP4, COPS7B, TMTC4, CD164L2, DHX32, LOC124902769, KLHL26, ENSG00000255921, ZYG11B, FMC1, ROM1, AC055716.3, ENSG00000272710, GFUS,
TDH-AS1, FAM149A, AL360268.2, KCNJ11, FBXW9, TUBA1C, TSPOAP1-AS1, SLC46A1, FAM135A, DDX3X, RNU2-4P, DNMBP, ENSG00000277427, PYGO1, ENSG00000247570, AL109811.1, SRARP, ENSG00000256007, IRGQ, ARL17B, CFAP54, LBX2, ZC3H14, SLAIN1, AC096536.2,
COL6A2, PRECSIT, PEX2, RAD54B, ISYNA1, SCAND3-AS1, ASTE1, ENSG00000280367, RPS2P1, NR4A3, H2BC10, ENSG00000244627, ENSG00000259687, EVL, KLHDC3, KDM7A, MZF1, MIR3124, ZNF850-DT, ENSG00000258425, PLGRKT, DOCK6, ENSG00000255104, ENSG00000244573, ENSG00000270708,
CDH15, BCL2L1, PIP5K1B, FYB2, AC012150.1, ENSG00000228218, ENSG00000267827, RPL39L, NUP93, NPAT, USP21, FRG1FP, AC012313.7, HSPB9, ILF3-DT, ENSG00000269148, NOS3, LPIN3, FHIT, ERCC4, MTUS1-DT, PCMTD2, FYCO1, WBP2, ZCCHC24,
SIAH2, KBTBD4, LINC00543, NPHS1, RPL13, ZNF623, TMC6, RRAGB, RPGRIP1, SHOC2, TMEM30A-DT, AC020922.4, CSNK1G3, ENSG00000283332, RNF6, RGSL1, HNRNPL, BZW1-AS1, EPS8L2, EPN2, MIR4726, COPB1, KRT18P9, PDGFRB, STK10,
SRSF11, ENSG00000249311, HABP4, ENSG00000230124, ENSG00000257622, MFSD12, RPL7AP35, PCGF1, SLC25A45, PNKD, RBM24, COL5A3, DGKQ, METTL6, TP53TG5, POMGNT2, SLA2, NDEL1, ENSG00000224032, PDE7B, RPLP1, AC020928.2, PSMC1, FAM228B, PTPRK,
ENSG00000264589, MCM3AP, TWSG1-DT, GTF2H5, LOC105371062, MANEA, PRKRIP1, TXLNGY, THBS4, LRRC58, ENSG00000228624, AUTS2, SNORA14B, PARP12, CHUK, C16orf95-DT, AL160291.1, USP34, BTRC, JUNB, TYW5, MVP, AC010913.1, SESN3, HTR1B,
DHX38, SERPINB1, HSPH1, ALCAM, AC008738.1, ENSG00000263809, ENSG00000250103, ATXN7L3, ACTN3, YIPF2, AC011840.4, HOXA10, AL928921.1, PRICKLE3, ENSG00000259275, ZNF486, RNH1, AC008667.4, HS2ST1, SMIM2-AS1, IPO9, FGFR1OP2, KLHL42, TIAM2, HDLBP,
DLX4, UNC79, COMMD4, ZBED5-AS1, TWIST1, MIGA1, IFT46, PGPEP1, AIFM2, MIR4999, ENSG00000254860, ENSG00000230910, ANAPC5, KIRREL2, C19orf84, CCM2, SH2D2A, CDAN1, THAP1, AKT3, FKBP7, YARS2, COLEC11, CAP1, GSTM2,
APOC3, IQSEC1, HARBI1, IPO9-AS1, CIMAP3, TJP1, MAFB, IL5, AC012339.1, NDUFC1, METTL17, MATCAP2, GLUL, PPA2, PSMD8, RANBP2, MIR3646, CFAP96, AL162742.1, MPLKIP, TTPA, MIF, AC010641.1, AL390816.2, PPP1R13B-DT,
PNKP, CFDP1, TRMT10C, RPS12, PKD2L1, ENSG00000258504, PLA2G2E, ASXL2, ENSG00000283189, SLC9A7P1, LINC03002, ANKRD12, NFKBIL1, POLA1, PRKAR2A, ENSG00000235790, ZCCHC7, LOC100422300, CLGN, GNB1, MC5R, DNAL4, TMSB4X, ZFAT, NPAS2,
C2CD4B, COL16A1, NBPF1, GLS, SNORD1B, ENSG00000149557, LOC124904613, SKAP2, SOD3, DNAH6, PER2, TBC1D19, GSTK1, CORO2A, PPP1R1B, MAP6D1, PTGER4, AKAP12, ENSG00000274547, ST7-OT4, CLSTN1, AC100791.1, NUP35, LOC100533706, U47924.2,
LPP, SATB2, PAK1, PPP1R16A, ENSG00000233255, LOC124900531, ENSG00000232480, HSD52, RAB35, UBE2L3, MIR600HG, AIMP1, ENSG00000242814, STT3A, ENSG00000249967, FKBPL, ENSG00000261147, ENSG00000234571, SORD, NCAPG2, TIGD3, SDHC, CCZ1, ENSG00000259031, USP4,
IGBP1, IFI16, ASCC2, HIP1R, CCNI, SLC38A4-AS1, PTPN9, SLC17A8, WIPI2, R3HDM2, DUSP18, SLC38A7, RNF217-AS1, PRKAA2, OR8B12, TP53BP1, RTRAF, TOPORS, SYTL2, PIGK, CIMAP1B, PTRHD1, LRCH4, E2F3, AL359878.1,
AC007557.1, ENSG00000250770, ADAMTS2, AC244453.3, ZNF256, MIR4536-1, EGR3, ZNF346, ZNF764, COMMD3-BMI1, IRS2, RHOV, AC078846.1, AC007563.2, LOC101928796, ZNF440, AIDA, DNAI1, ITK, ZNF83, ATP5F1E, EPB41, DDX25, NEDD1, SPG21,
DERL1, CCDC159, SLC35D2, GMIP, ZSCAN5A, SERTAD1, FRG1HP, ENSG00000258704, MTARC1, H2BC18, FAM111A, AC110285.2, BMP1, ANKRD65, RPS18, NRSN2, AC090912.1, GLT8D2, NXN, SP5, B3GNT3, DAPK2, ZNF608, MAB21L3, DPAGT1,
VIM-AS1, CYP1A1, ISCA1, SCARB1, NUDCD1, TRMU, PLPP3, KIAA2013, AC024361.1, PYCR2, NAF1, PDGFD, RPLP0, SELENOH, AC005005.3, KRI1, PTPRM, ENSG00000223749, FERMT2, SULT1A2, JOSD2, C7orf78, POLR2J4, PEDS1-UBE2V1, AGAP1,
ENSG00000233073, GAREM1, CD68, ENSG00000273299, MEF2A, ZNF484, OGA, IFT88, ENSG00000260148, SLC16A7, EEF1AKMT3, DUX4L16, U2SURP-AS1, SACK1E, MERTK, GSTO1, ARMC3, ARHGEF4, PIGP, RCBTB2, TIMP1, ENSG00000277460, CHRNB2, ENSG00000236255, TRAPPC11,
ADGB-DT, TLX2, OSGEPL1-AS1, AL611929.1, RTKN, ENSG00000214347, CCDC74BP1, BRD9P1, HK1, ENSG00000273269, ASAH2B, C2orf69P4, UBL7-DT, RUFY1, C11orf24, AC012615.4, L3HYPDH, LAMC1, PARVB, SMAGP, MAGI2, B4GALT2, RRN3, DHCR7, STX11,
FTL, CCDC169, LTF, PDE4DIPP6, ANKRD10, HNRNPA0, GAS2L1P2, SMC4, PPT1, LRRFIP2, SFT2D3, UBAP1L, ZNF438, PDPR, WDR26, LOC101927605, DCLK2, ENSG00000258457, FAM227A, CISD3, LINC02724, P4HTM, C1orf122, HYMAI, RNF141,
GJB6, RMI2, ENSG00000244300, MACO1, RBSN, WDR41, PERP, OSGEP, CYTH2, EXOC4, E2F8, SACK1G, KISS1R, NR1H2, DIXDC1, AC026202.3, MISO1, AMACR, LYRM2, ENSG00000167774, MMADHC, NDUFA12, TNFRSF10B, BEX1, FKBP3,
RB1CC1, UROS, DDX56, ENSG00000279660, ENSG00000280152, SASS6, AMBP, REV1, LOC124900329, ENSG00000245768, RIF1, WSB2, SELENOW, RAC2, PRKDC, FAT1, AC104521.1, APTX, KIF13A, AL023881.1, MAD2L2, KCNQ4, SFPQ, AC120498.9, STUB1,
CLIP1, MRPL15, SNHG5, EEF2KMT, CASZ1, FBXO15, LYPLAL1-DT, TGDS, ACAA2, HMGB3P22, IMPDH2, ZFP64, MPP3, CACNA2D1, TRAPPC12, ZC3H7B, ARRDC3, MTHFD2P1, MOBP, ENSG00000213946, LONRF1, SH3YL1, LRP12, ENSG00000231304, BNIP2,
DDX3Y, ATG4D, SLC43A2, YWHAG, PTPN12, SLC5A5, THAP11, IFT140, SLC45A4, RAD1, PTPRE, ARRDC4, NVL, SRGAP2, TRPV4, TFAP2E, ENSG00000267299, GTF2H4, ENSG00000271149, AC010336.1, PLXNA4, ENSG00000278922, ZNF514, PLBD2, LOC107984851,
SREBF2, NTN1, COG1, AC006157.1, ZNF280B, SLK, AC022113.1, BMP2K, FARSB, ENSG00000253258, ANKRD44, AC013565.3, ENSG00000259130, TMEM141, OMA1, EVC, ENSG00000234907, VPS51, SLC4A1AP, MAPK14, RNU4ATAC, FAM156A, TMTC3, SLC7A8, BLTP2,
GPR158, S100A11, PHLPP1, ARHGAP19-SLIT1, LINC01426, ENSG00000282827, LCORL, RN7SL81P, GCOM1, CNOT6L, MAP3K1, MTX2, IVD, NAA50P2, EXD1, ANKRD29, RABGGTB, PRELID2, NT5C2, MYRIP, ZPLD2P, LIPT1, BBOF1, GPS2, SKIL,
FAM234A, ARMCX5, LINC00689, AC135012.1, RCE1, ZNF460, AL357033.1, BANF1, CDH23, CEMP1, POLR1H, ENSG00000224620, MYL12B, MCF2L, OSER1, METTL27, FAT4, GPCPD1, HAS2-AS1, ENSG00000223646, STUB1-DT, KCTD15, CCDC152, ICA1, SNHG18,
CYP20A1, LGALS8, ENSG00000214867, ATP6V1C2, CBFA2T3, AC006058.3, PRELID1, ENSG00000236200, ENSG00000235525, CKAP2, ZNF429, AC011450.1, AL360012.1, ENSG00000226200, KIAA0040, CENPU, NHLRC2, NSFL1C, SAMTOR, AK5, SNAP23, HOXA1, FBLN7, FHIP2B, PPP1R12C,
MAPKAP1, MARK2, TIMM10, HERC2, CRAMP1, NHP2, ENSG00000223475, LOC101927687, LINC01144, NRAV, SV2B, NSMCE1-DT, POLE, ATP11A, ACVR2B-AS1, MCM6, PROM1, PAXIP1, ALKBH3, GORASP2, ADD2, PITRM1, NACA2, PECR, B2M,
TMEM33, Z98752.4, AC012306.2, COG7, ENY2, AC093503.1, OTUD7B, RPS14, TMEM97, MAGED1, ATL3, SAXO4, AC040169.3, ATRN, AC008750.5, PRDM11, RPLP2, NAV2, ENSG00000269921, IK, PHF8, ZNF184, ARMC5, PTPN2, BEAN1,
RCC1, COA6-AS1, SAMD3, ZNF414, PRSS27, TMEM183A, NLRP1, PHF21A, FAM161A, ISM2, TTF1, PTK2B, DDX59-AS1, SLC34A2, DHX9, CLASP1, ENSG00000224713, DBI, CENPK, CALM2, PEX10, ENSG00000261514, ENSG00000260537, CD59, FXR2,
ZDHHC20P2, LOC124904072, C22orf39, PPL, CRB3, OSGIN1, ENSG00000232273, SMPD4P1, MPZL3, HCG9, ENSG00000254855, MEGF10, CTSZ, LINC00941, DUOXA2, FAM178B, EFCAB10, TMEM74, ATXN7L1, MIPEP, ENSG00000254027, AC017083.1, NME1-NME2, ENSG00000227370, PARGP1,
OGDHL, EMD, LOC100421259, ENSG00000251435, ENSG00000179101, TM9SF1, MIR4739, CYP4F12, RPS6KA2-IT1, TBC1D13, YBX1P7, HLA-F-AS1, AGO4, HERC3, PLIN5, SCRT1, TAPT1-AS1, LOC124903670, PI4K2A, SLC38A6, FTX, NXF1, EIF4H, SEC11C, UXT,
FAM133EP, NEK2, TPGS1, TEAD3, SPTB, SAPCD2, AQP3, PCCA, KLHL18, MSI2-AS1, RBFADN, SEM1, VWA8, ENSG00000254610, SAMD4B, TRIM71, AC063976.1, CLDND1, NR1H3, CCDC138, CENPT, RNF168, IGBP1C, ENSG00000272639, CCDC157,
ZNF19, ANGPTL6, TRIM26, LINC01973, AC008735.1, ENSG00000254966, TRIM11, VDR, SRRM5, PIGL, PDCD2L, BLOC1S1, RBPMS, GNB1-DT, ZNF334, COL18A1, TSG101, KLHL20, TMEM109-DT, ATP5PO, CIZ1, DPP8, FANCA, RWDD3, AIMP2,
ALAS1, SRSF5, EIF2B4, NUTM2A-AS1, ENSG00000234690, SLAIN2, SLC35F1, OS9, NIPSNAP3A, CYB561D1, AC133550.3, TMEM191C, PSMD14-DT, DDR1, LINC03048, MAGEF1, EAPP, SH3BP5, OTUB1, PEF1, ATP6AP2, AC005609.5, TBCC, CABLES2, GPN1,
MAP4K1-AS1, TCEA3, PLCXD1, POU2AF3, NDUFA6, PLPP2, SNX25, ABCE1, TAF2, MATN2, XPOTP1, MT-TP, CCDC61, PDZD2, CCDC137, HEXIM2, LINC00466, INPP5D, KCTD20, FSTL3, ADAMTSL3, RCCD1, ZDHHC21, DBP, PACS2,
PTPN21, AC023790.2, ENSG00000257252, POPDC1-AS1, ENSG00000225039, OAZ3, TWIST2, GPM6B, CACNA1G-AS1, XTBD1, FAM181A-AS1, RPL7AP70, POFUT4, SLC38A5, ZCCHC8, VEPH1, MCTS1, BCL2L2, PUM2, PDK1, MTSS1, ATG13, LINC02323, ENSG00000269139, DIRAS1,
GTF3C2, NECTIN1, ACCS, ZNF350, ZNF23, HTR3B, PRRT4, DNAJC2, DVL2, SPO11, ENSG00000256276, LOC124905176, LINC01260, ITGAE, ACAT1, SNORA17A, KRT17, CCDC107, USP19, MTNAP1, ZNF333, NSMCE3, TCF24, HIF3A, MIR3185,
ZNF529-AS1, ATP6V1G1, ICA1L, PRKCQ-AS1, CSF1, CRTC2, CFL2, CRNKL1, MIOX, MRPL20, TEX38, TBX1, SUCLA2-AS1, TRAM1L1, ADCY3, SLC16A13, SH2D3A, MOGAT1, RPUSD4, AC005920.4, EEF2, AC011815.2, RPS7, MIR1915HG, INIP,
MYO9B, TRIM2, NCEH1, KCNA3, NSUN5P1, HS3ST5, ENSG00000205018, CERS5, HAT1, PSMC3, DMD, LPXN, UFSP2, RPS6KA5, TNNI2, PLEKHG6, ENSG00000230021, CFAP263, ENSG00000229401, TMEM60, GIT1, PTGER1, PNMA8C, PHTF2, AC091179.1,
DYRK1A, ENSG00000267952, FBXO17, LTBP1, TMEM248, MEX3B, ENSG00000185168, NUDT1, ZNF528-AS1, OTOP2, MTRF1, BUB3, AC010761.6, MIR146B, PRRT3-AS1, AADAT, IDH2, SOX2-OT, NEGR1, SLC9A8, AC083841.2, RASAL2, TCTN2, ZNHIT6, ARIH1,
HOXB-AS4, CMPK2, LMO7, ISL1, RNF19A, ENSG00000181511, RNU1-123P, CCDC116, EIF4A1, DUSP10, ENSG00000236008, ENSG00000249540, NFYB, ENSG00000232807, AP001972.4, TMEM165, NUB1, ZNF613, TEKT1, KATNAL2, ABCC4, DHRS4, MIR1538, AL691515.2, ENSG00000237436,
MARCKSL1, ZNF880, YOD1, PNRC1, MYH7, SUV39H2, MIR3661, KCTD1, PRPF8, NANS, TAMM41, AL354892.1, ENSG00000236514, SNAP29, FGFRL1, AL356652.1, CD109, SMYD3, DEF8, CYB5B, RBM47, DNAJA1, ARFGEF2, JMY, SCYL2,
GPER1, GPR161, NRM, RBM12B-DT, SLC22A11, CD83, ARPC1A, AL391119.1, NRG1, IFNGR1, SPRR2D, LINC01194, B3GALT9, SHD, ZNF419, USH1G, DYNLRB1, TRAPPC14, ENSG00000283117, ETNPPL, TOP2B, C19orf44, SPCS1, LINC00639, ENSG00000172014,
DENND3, AC011466.1, SYP, PSMC5, ENSG00000267561, B4GALNT4, CPE, AAR2, ENSG00000237775, ENSG00000256206, AC009570.1, NDUFAF1, PCSK6-AS1, MTHFS, JMJD4, ACOT11, AC010271.2, GRIK4, PLPPR3, ARL2BP, CTRB1, YARS1, HOGA1, SLC9A7, ENSG00000180385,
ENSG00000231856, ENSG00000259251, RPL7AP24, MYO15A, AMZ2P1, ATXN2, DYRK1B, MIR1915, ARNT, PSMB7, AFF4, CAD, AL442128.2, ENSG00000273049, RMND5B, SLC6A8, DHX30, TCEANC, HDAC9, ZNF571, MED15, ENSG00000282996, PRKAR1B-AS1, SOCS5, FRRS1,
H3-3A, TOPBP1, USF3, ATOH1, IPO7, RAPGEF5, NRBP1, FOXP2, ADISSP, FRMD6, MIR3678, GLUD1P2, MED23, ANKRD18B, P3H4, SBDSP1, CENPA, VKORC1, PROS1, CHODL, MIR4309, KLF2P2, AC009041.1, ENSG00000234713, DLGAP1,
TPI1, BCL6B, EZH2, CLEC2D, ALS2, RHBDD1, LINC01089, ZNF786, ENSG00000273998, APBB2, LOC284788, CENPCP1, MRPL2, PYGL, SMC5, GDF6, SLC7A10, SLC33A2, MDH2, KCNN1, VPS11, AL732314.6, CNTNAP5-DT, NUP214, DNASE2,
CLCN3, COX7A2, MYEF2, MPRIP, P4HA2, H2BC11, P2RY2, ENSG00000213697, ENSG00000227543, LMNB1, TEF, SGK3, PPP1CB, ZSWIM6, SIRT3, AC004160.1, PAX3, SEMA3C, TMEM253, C3orf86P, PKHD1L1, POLR1C, ARFIP2, ENSG00000259461, EIF2B1,
PCNX3, COQ6, SCN9A, TMSB15B, RNU6-826P, ZNF436, CHMP2A, ZFPM1-AS1, H3C12, FAM78A, ST14, DHX29, RCOR3, MIR760, ENSG00000270330, SPTSSB, ENSG00000273015, BAD, THOC2, FMO5, GTF2H1, CDH24, RNF183, AP000350.5, ALG8,
NRSN2-AS1, NBPF11, BCAR1, A1BG-AS1, CDC37, LOC105374629, MACROH2A2, AC008443.4, GTF2IRD1P1, MIR4519, CBX6, GNL1, SCG5-AS1, NBN, ENSG00000259347, ADCY4, ZNF695, FAHD2B, ISG15, GTF2H2C, HS6ST3, KCTD2, RPL37A-DT, RRP1B, AC007656.2,
LOC110467522, FAM21EP, AC004471.1, MGAT4A, PIK3CD, ACVR1C, ENSG00000230097, DBNDD2, LMNB1-DT, AMMECR1L, ETNK1, ENSG00000244649, XXYLT1, YBX1P4, LINC01815, ENSG00000237938, LINC01819, B3GNT9, FLJ33534, ACBD7, IRAK4, LINC02882, BRME1, POLM, SMG8,
RPS10-NUDT3, RPL13P5, RPL3L, ENSG00000268173, AL161756.1, FMNL3, ENSG00000259215, GUK1, PPM1L, RASGRF2, ZKSCAN5, ARV1, RGR, CCT5, ADCY9, ENSG00000260281, RAB6B, MRGPRG-AS1, ZNF460-AS1, GNL3, LOC100420930, GBA1LP, TMEM209, MIR142HG, PHLDB3,
KLF15, AC034102.3, SNHG25, UBE4B, VMA22, ARL5B, ZYX, SPATA41, TXNL1, ENSG00000229948, PRPSAP2, TLL2, CYP2S1, ENSG00000272693, ALKAL2, ACTR1A, AL354707.1, LINC02288, SF3B6, PARP10, RNF103-CHMP3, RNU6-2, VTI1A, HLX, RGS10,
DPY19L3-DT, IARS2, FAU, BBIP1, ENSG00000237398, APC, PRPF40B, AP001496.2, AC092746.1, MIR4734, LOC124900193, ZC3H4, DIS3L, BX284668.6, ENSG00000272933, ENSG00000234819, FAM237A, RPAP2, AC025580.3, TOX4, ENSG00000230289, ADGRA1, ANGPTL2, GPR162, SECISBP2L,
PDCD11, LOC101929566, ZNF224, NAT16, LOC105274304, ENSG00000228034, RXRA, AL022313.2, ATP6V1D, CFAP91, CIAO1, TLCD4-RWDD3, RNVU1-22, AL008718.2, ZBTB41, S1PR4, ZBTB35, DNMT3B, ZNF383, MIR196A1, CNOT2, FICD, CAPRIN1, MLXIP, ERICH6B,
CCNDBP1, NCAM1-AS2, ZNF90, H1-5, FOXJ3, ENSG00000235734, EPB41L1, ARB2A, NRG3, SSR3, ENSG00000257135, HACE1, ENSG00000267144, DPH3, TSPAN2, ENSG00000260285, ENSG00000263126, SCUBE1, CNIH3, MAP2, SF3A2, ENSG00000255054, ENSG00000255254, BLOC1S5, LIPT2-AS1,
ZSCAN22, TLE2, HMBS, CTC1, SEMA4G, TMEM14A, MOAP1, RNF38, TSC22D2, ENSG00000230157, SLCO4A1-AS1, TRIM65, OR7E14P, TOR1B, DDX23, IHO1, GPT, NTM, TMEM214, ENSG00000256632, FAM111B, LIG3, ENSG00000237276, NOAZFP, TTC38,
KDM4C, CEP152, LETM2, TCF19, KIF18B, ENSG00000271918, FGD4, MBD6, ARHGAP9, SLC35B1, ENSG00000213120, SYNGAP1, GTF2E1, ANK1, VAPB, RAET1K, SLC9D1, TCFL5, KLF1, NOVA1, NR2F1-AS1, AC010973.2, ENSG00000270607, UBE2E2-DT, GET3,
SGK1, LOC101927253, NOX4, THOP1, THAP8, MZT2B, TFIP11, ATP5MK, ACAA1, PLCL2, SDHAP3, THBS3-AS1, AGBL2, PRRT3, HOXB6, EMC8, EMX2OS, OPTN, MICOS10, SURF4, AC105020.6, RBMX2, LNX2, ADGRA3, AQP4,
GEMIN2, ZBP1, PCF11, YAE1-DT, CKS2, SBNO1-AS1, CRK, ENSG00000234091, ADAM3A, RIN1, PLEKHG5, HMGN2, EZR, DPEP1, HCN3, SCYL1, RARS2, SERPINB9, TMEM43, ENSG00000231441, GALP, VKORC1L1, GTF3C4, ZNF292, PLCL1,
ENSG00000270799, GLE1, CHML, RASSF1, LKAAEAR1, ZFTRAF1, MGA, AC105219.2, IRF2BP2, LRFN5, SP8, ENSG00000272145, BLTP3B-DT, RAPSN, DBF4B, RASSF8-AS1, VPS13B, GGA2, TENT5C, DCAKD, ZBTB38, SLC66A3, CHEK2, CATSPER4, ARAP3,
ENSG00000251405, CLNS1A, TANGO6, TFGP1, CADPS2, SH3PXD2B, CRYGN, PLAGL1, KIAA1191, HSBP1, ENSG00000260338, ASPM, AC145423.3, GCSAML, CCDC97, HEATR5A, SYNE1, GRIPAP1, NOTCH2NLA, IL4I1, TMED3, PARD6A, STOM, HRAS, LOC101929609,
GNAS, P2RX5, CSGALNACT1, XPO7, PEAR1, HILPDA-AS1, OLFML2B, ENSG00000231584, CHRNB1, FAM229B, C7orf57, WNT7A, NUDT7, IL1R2, C16orf86, AL135905.1, ATP6V0CP3, GPR180, MIR3944, MAP2K5-DT, AC106789.1, TRAIP, CTCF, AC022144.1, RPSA,
OXSM, MRM3P1, CFAP97D2, SP140L, CNTLN, USP10, UBE2QL1, AP2A1, PPARD, PLA2G4B, ACSM5, RNASEH2A, PDP1, MLNR, ADPGK, ACTL6A, HLA-B, ENTPD3-AS1, HOXC-AS1, MIR933, PRDM15, GINS1, SLC71A1, TTC9B, RTKN2,
RNA5SP18, GASK1A, HSPB2-C11orf52, TBC1D25, RPS6KA3, CBLL1-AS1, LYPD5, GIRGL, FNDC1, STARD8, APC2, TMX4, ENSG00000261220, DTD2, BATF2, SLC12A2, CFL1P1, AC239799.1, ENSG00000278050, SFN, DNAJC3-DT, STEAP2, PSMD10, CSTF1, MIB1,
TPD52, AC016876.3, MPV17L2, DHRS4L1, DOT1L, MIR3659HG, SRI, SFTPC, TMC4, AP000821.1, ENSG00000215349, VIPR1, DHX33, RPA2, LNC-LBCS, FIRRE, SALL2, RHOF, AL136131.2, SESN2, RAC3, ENSG00000260233, FARSA, GFRA1, ZNF250,
CHD5, MDH1, CHD2, NAAA, ENSG00000142539, ABHD18, MTFR1L, MUC4, TMSB10, ENSG00000232912, MIR22HG, SF3B4, MAP4, ENSG00000243193, ENSG00000274922, LINC02539, IER3IP1, RNY3, KRIT1, PLEKHB2, WDCP, HDAC4-AS1, KIRREL3, ZNF232-AS1, ATP5MC3,
MARCHF7, PAX8-AS1, LINC02981, NFIA-AS2, CTNNB1, NDUFV2, PPP4R1, MIR4470, ENSG00000274874, AC005606.2, MIR3150BHG, GSDME, SNORD43, CREB3L3, ZNF14, HIST2H2AA3, TMEFF2, AC005696.1, LEMD1, MTERF3, NKAIN3, NEK7, ERI2, SORBS1, RPL18AP6,
TET3, CFAP157, PITX3, ENSG00000255552, GATA5, PIK3R5, COX10-DT, MIR551A, KCNIP2, PRG3, PFDN6, LRRC74B, ATP2B1, ITGB7, AC079313.2, RGS2, DRC11L, TMEM201, PAPSS1, ENSG00000116957, PPATP1, ZNF692, SNW1, SEPTIN5, LGALS2,
ZNF813, LOC124908064, CDC20, PMS2CL, PLXNB2, MTURN, BCAT1, ZNF620, ABCF3, TMTC2, ANO2, SCUBE2, AC010907.2, CROCCP2, FAM32A, UCN2, NFKB2, ATP6V0A4, HSPBP1, SQLE, MRPL50, PARP11, PI4KB, MID1IP1, PATJ,
SWSAP1, TLNRD1, ANKHD1-DT, SNORA80B, RAN, EIF3J-DT, KIN, CCDC167, PLEKHG3, ZNF500, MIR194-2HG, GPAM, MAT2B, ENSG00000283005, CDC20-DT, PARVA, TMEM205, TEX2, DHTKD1, NEMP1, ACTR6, AC006960.2, KBTBD6-DT, HIGD1A, ENSG00000278451,
CNIH4, PLAUR, B3GAT2, ENSG00000213430, NEMF, NT5C, AOPEP, QTGAL, TUBB2B, AL161421.1, XBP1, ENSG00000269110, NAXD-AS1, CCS, ENSG00000167807, FITM2, ENSG00000277142, CREBZF, DMWD, LGALS3BP, BLACAT1, ENSG00000224988, PHF20, EHD3, ENSG00000237249,
GABPB2, PSMA6, SEL1L3, GPATCH2, NLGN2, RFX5-AS1, WDR44, ARL10, TRMT61A, FBXL7, ZNF488, ABCC5, PKP4, AC243571.2, NECAP1, PFN2, XRCC6, SPATS2, ENSG00000261423, FLYWCH1P1, SFRP1, DDX19A-DT, ENSG00000271547, ATG5, PIANP,
PPP3CB-AS1, PEX11G, EIF4E3, ENSG00000237205, ENSG00000254064, TMBIM6, PHETA1, ENSG00000229299, PNPO, RNA5SP85, TRMT1, ENSG00000258011, ENSG00000280239, LYPD6, SDC2, ACER2, KYAT1, FREM1, ENSG00000177418, ENSG00000251161, TAMALIN, ABCG4, ENSG00000224157, ULK3, ASGR2,
ANKRD20A18P, AP000894.4, LTB4R2, SETD1B, ENSG00000280530, MAPK8IP1, MAPK12, SRD5A3-AS1, NEK11, KIAA0825, AC087623.2, KIFC1, CS, TSPO, SMIM10L2A, TANC1, ADGRD2, LMOD1, AL645608.7, MIR3621, LRRC43, ENSG00000271707, TBL3, ROBO3, HPS5
